microRNA set: RDH5
Species: Homo sapiens
Database: miEAA, miRTarBase mature

microRNAs (1):
- hsa-miR-335-5p
